# intestinal epithelial structure maintenance

Organism: Homo sapiens
Source: Gene Ontology annotations
Aspect: biological process
Evidence codes: IDA direct assay; IEA electronic annotation; ISS sequence or structural similarity

A tissue homeostatic process required for the maintenance of the structure of the intestinal epithelium.

Genes annotated directly (7):
- IL10RA (interleukin 10 receptor subunit alpha): involved in, IDA PMID:29454749
- NR1I2 (nuclear receptor subfamily 1 group I member 2): involved in, ISS
- TLR4 (toll like receptor 4): involved in, ISS; IEA
- IL17A (interleukin 17A): involved in, IEA
- INAVA (innate immunity activator): involved in, ISS; IEA
- HSPB1 (heat shock protein family B (small) member 1): involved in, IDA PMID:18005709
- SOX9 (SRY-box transcription factor 9): involved in, ISS

Identifier: GO:0060729
Synonyms: epithelial structure maintenance of intestine; maintenance of intestinal epithelium
Parent terms: is a maintenance of gastrointestinal epithelium
